Organism: Sus scrofa
Source: Gene Ontology annotations
Aspect: biological process
Evidence codes: IBA biological aspect of ancestor; IEA electronic annotation

Genes annotated directly (5):
- ABHD12 (abhydrolase domain containing 12, lysophospholipase): involved in, IEA
- ABHD2: involved in, IBA; IEA
- ABHD6: involved in, IBA; IEA
- LYPLA2 (lysophospholipase 2): involved in, IEA
- MGLL (monoglyceride lipase): involved in, IEA

Further genes annotated to more specific terms (23):
ABHD12B, ABHD16A, ABHD16B, APOA5, APOC3, DAGLA, DGKD, FAAH, FABP4, GPIHBP1, LIPC, LIPE, LIPG, LOC100623616, LPL, PNLIP, PNLIPRP1, PNLIPRP2, PNLIPRP3, PNPLA1, PNPLA2, PNPLA3, PNPLA4

GO term: acylglycerol catabolic process
The chemical reactions and pathways resulting in the breakdown of acylglycerol, any mono-, di- or triester of glycerol with (one or more) fatty acids.
Identifier: GO:0046464
Synonyms: acylglycerol breakdown; acylglycerol catabolism; acylglycerol degradation
Parent terms: is a acylglycerol metabolic process; is a neutral lipid catabolic process; is a glycerolipid catabolic process
Child terms with annotated genes: triglyceride catabolic process (17); diacylglycerol catabolic process (4); monoacylglycerol catabolic process (7)
